Cell type: Follicular helper (Tfh) T cell, Salivary gland
Species: Homo sapiens
Database: CellMarker 2.0
Cell Ontology: CL:0002038
Papers: The histopathology of labial salivary glands in primary Sjogren's syndrome: focusing on follicular helper T cells in the inflammatory infiltrates. Mediators of inflammation 2014 (PMID 25177110)
Tissue: Salivary gland
Condition: normal

Marker genes (2):
- BCL6 (BCL6 transcription repressor): experiment (PMID 25177110)
- CD3: experiment (PMID 25177110)
